GO0018101 peptidyl citrulline biosynthetic process from peptidyl arginine
Homo sapiens, miEAA, miRWalk GO mature

microRNAs (1):
- hsa-miR-335-5p
